Organism: Homo sapiens
Source: Harmonizome dataset PFOCR Pathway Figure Associations 2024
Set type: pathway
Association: protein-pathway associations extracted from figures in published literature
Measurement: association by literature curation

Genes (17):
CASP7, TRADD, NEB, SOCS3, IL18R1, CASP3, SELE, IRF1, NOD2, CSF2, FADD, LIF, ITCH, C3, TNF, MMP14, MLKL

Gene list: PMC10298332__F4
The TNF signalling pathway by M-glucans (Pathway Figure Optical Character Recognition, )
Study: PMC10298332
Link: https://pfocr.wikipathways.org/figures/PMC10298332__F4.html
